Organism: Macaca mulatta
Source: Gene Ontology annotations
Aspect: molecular function
Evidence codes: IBA biological aspect of ancestor; IEA electronic annotation

Genes annotated directly (1):
- DDIT4 (DNA damage inducible transcript 4): enables, IEA; IBA

Genes annotated directly: enables, IEA (21):
DAB2IP FOXK1 ZFP36L1 CFTR KIF13B ESR1 RPTOR MAMU-F TBC1D22B SYNPO2 TBC1D22A PPP1R12A PRKCE PI4KB TMCC3 SIK1 RIPOR1 HDAC7 NEK1 ZFP36 AKT1

GO term: 14-3-3 protein binding
Binding to a 14-3-3 protein. A 14-3-3 protein is any of a large family of approximately 30kDa acidic proteins which exist primarily as homo- and heterodimers within all eukaryotic cells, and have been implicated in the modulation of distinct biological processes by binding to specific phosphorylated sites on diverse target proteins, thereby forcing conformational changes or influencing interactions between their targets and other molecules. Each 14-3-3 protein sequence can be roughly divided into three sections: a divergent amino terminus, the conserved core region and a divergent carboxy-terminus. The conserved middle core region of the 14-3-3s encodes an amphipathic groove that forms the main functional domain, a cradle for interacting with client proteins.
Identifier: GO:0071889
Parent terms: is a protein binding
